type 4 melanocortin receptor binding
Canis lupus familiaris, Gene Ontology annotations

Binding to a type 4 melanocortin receptor.

Identifier: GO:0031782
Parent terms: is a melanocortin receptor binding
Aspect: molecular function
Evidence codes: IEA electronic annotation

Genes annotated directly (3):
- A0A8I3PKQ4: enables, IEA
- MRAP2 (melanocortin 2 receptor accessory protein 2): enables, IEA
- POMC (proopiomelanocortin): enables, IEA
